RNA polymerase I cis-regulatory region sequence-specific DNA binding
Candida albicans SC5314, Gene Ontology annotations

Binding to a specific upstream regulatory DNA sequence (transcription factor recognition sequence or binding site) located in cis relative to the transcription start site (i.e., on the same strand of DNA) of a gene transcribed by RNA polymerase I. RNA polymerase I elements are referred to either enhancers or upstream control element (UCE, or alternately referred to as the upstream element).

Identifier: GO:0001165
Parent terms: is a RNA polymerase I transcription regulatory region sequence-specific DNA binding
Aspect: molecular function
Evidence codes: IBA biological aspect of ancestor

Genes annotated directly (1):
- CAALFM_CR04310CA (uncharacterized protein): enables, IBA
